GO0031410 cytoplasmic vesicle
Mus musculus, miEAA, miRWalk GO mature

microRNAs (42):
- mmu-miR-451a
- mmu-miR-340-5p
- mmu-miR-107-3p
- mmu-miR-541-5p
- mmu-miR-136-5p
- mmu-miR-7b-5p
- mmu-miR-125b-5p
- mmu-miR-122-5p
- mmu-miR-26a-5p
- mmu-let-7b-5p
- mmu-miR-15a-5p
- mmu-miR-96-5p
- mmu-miR-34b-5p
- mmu-miR-9-5p
- mmu-miR-103-3p
- mmu-miR-195a-5p
- mmu-miR-181a-5p
- mmu-miR-150-5p
- mmu-miR-17-5p
- mmu-miR-181b-5p
- mmu-miR-301b-3p
- mmu-miR-21a-5p
- mmu-miR-328-3p
- mmu-miR-210-3p
- mmu-miR-20a-5p
- mmu-miR-324-3p
- mmu-miR-223-3p
- mmu-miR-24-3p
- mmu-miR-155-5p
- mmu-miR-124-3p
- mmu-miR-190a-5p
- mmu-miR-758-3p
- mmu-miR-34a-5p
- mmu-miR-16-5p
- mmu-miR-135a-5p
- mmu-miR-298-5p
- mmu-miR-297a-5p
- mmu-miR-30e-5p
- mmu-miR-149-5p
- mmu-miR-425-5p
- mmu-miR-362-5p
- mmu-miR-19b-3p
